Vulpes chama: curated Gene Ontology annotations
Source: UniProt-GOA
Evidence codes: ISS sequence or structural similarity

removal of superoxide radicals (biological process, GO:0019430)
- MB (Myoglobin): involved in, ISS

sarcoplasm (cellular component, GO:0016528)
- MB: located in, ISS

nitrite reductase activity (molecular function, GO:0098809)
- MB: enables, ISS

oxygen carrier activity (molecular function, GO:0005344)
- MB: enables, ISS

peroxidase activity (molecular function, GO:0004601)
- MB: enables, ISS
